microRNA set: GO0042092 type 2 immune response
Species: Homo sapiens
Database: miEAA, miRWalk GO mature

microRNAs (10):
hsa-miR-106a-5p, hsa-miR-124-3p, hsa-miR-127-3p, hsa-miR-155-5p, hsa-miR-21-5p, hsa-miR-30b-5p, hsa-miR-335-5p, hsa-miR-339-5p, hsa-miR-346, hsa-miR-9-5p
